Organism: Macaca mulatta
Source: Gene Ontology annotations
Aspect: biological process
Evidence codes: IEA electronic annotation

Genes annotated directly (1):
- APPL1 (adaptor protein, phosphotyrosine interacting with PH domain and leucine zipper 1): involved in, IEA

GO term: negative regulation of Fc-gamma receptor signaling pathway involved in phagocytosis
Any process that stops, prevents or reduces the frequency, rate or extent of Fc-gamma receptor signaling pathway involved in phagocytosis.
Identifier: GO:1905450
Synonyms: down regulation of Fc gamma receptor-dependent phagocytosis; down regulation of Fc-gamma receptor signaling pathway involved in phagocytosis; down regulation of Fc-gamma receptor signalling pathway involved in phagocytosis; down regulation of Fcgamma receptor-mediated phagocytosis; down regulation of IgG-mediated phagocytosis; down-regulation of Fc gamma receptor-dependent phagocytosis
Parent terms: is a negative regulation of immune system process; is a negative regulation of signal transduction; is a negative regulation of phagocytosis; is a regulation of Fc receptor mediated stimulatory signaling pathway
Regulates: negatively regulates Fc-gamma receptor signaling pathway involved in phagocytosis
